spastic paraplegia 88, autosomal dominant
Homo sapiens, GenCC gene-disease validity submissions

Identifier: MONDO:0859309

Genes (1):
- KPNA3 (karyopherin subunit alpha 3): moderate (autosomal dominant, Ambry Genetics); strong (autosomal dominant, Labcorp Genetics (formerly Invitae)) PMID:22960338; strong (autosomal dominant, PanelApp Australia) PMID:34564892
